NMBR (Homo sapiens): relations recorded in curated interaction databases

NMBR interacts with NMB (BioGRID/HPRD) [PMID 8392057, 10544247].